neuron maturation
Canis lupus familiaris, Gene Ontology annotations

A developmental process, independent of morphogenetic (shape) change, that is required for a neuron to attain its fully functional state.

Identifier: GO:0042551
Parent terms: is a cell maturation; part of neuron development
Child terms with annotated genes: neuron remodeling (8); neuronal ion channel clustering (5)
Aspect: biological process
Evidence codes: IBA biological aspect of ancestor; IEA electronic annotation

Genes annotated directly (4):
- B4GALT5 (beta-1,4-galactosyltransferase 5): involved in, IEA
- ACTL6B (actin like 6B): involved in, IEA
- LGI4 (leucine rich repeat LGI family member 4): involved in, IBA; IEA
- SRRM4 (serine/arginine repetitive matrix 4): involved in, IBA; IEA

Further genes annotated to more specific terms (13):
- RND1 (Rho family GTPase 1)
- SCARF1 (scavenger receptor class F member 1)
- KCNIP2 (potassium voltage-gated channel interacting protein 2)
- ANKS1A (ankyrin repeat and sterile alpha motif domain containing 1A)
- EDNRA (endothelin receptor type A)
- SCLT1 (sodium channel and clathrin linker 1)
- NRCAM (neuronal cell adhesion molecule)
- C1QA (complement C1q A chain)
- ADGRB3 (adhesion G protein-coupled receptor B3)
- C3 (complement C3)
- MYOC (myocilin)
- CNTN2 (contactin 2)
- EPHA8 (EPH receptor A8)
